adult persistent motor neuron 30-Ib A1
Drosophila melanogaster, Alliance of Genome Resources curated wild-type expression

Motor neuron of the adult that develops from the larval VO1 motor neuron (MN30-Ib) in abdominal segment 1. During metamorphosis, it is remodeled to target the newly-formed, segment-specific metathoracic longitudinal muscle 81. This neuron persists into adulthood (Banerjee et al., 2016).

Identifier: FBbt:00047490
Parent terms: is a lineage NB3-1 primary motor neuron; is a adult persistent motor neuron

Genes expressed here (1):
- exex (extra-extra): (pupal stage P6, in situ reporter) PMID:27168166; (pharate adult stage P8, in situ reporter) PMID:27168166; 1 more
